folic acid metabolic process
Xenopus laevis, Gene Ontology annotations

The chemical reactions and pathways involving folic acid, pteroylglutamic acid. Folic acid is widely distributed as a member of the vitamin B complex and is essential for the synthesis of purine and pyrimidines.

Identifier: GO:0046655
Synonyms: folate metabolic process; folate metabolism; folic acid metabolism; vitamin B9 metabolic process; vitamin B9 metabolism; vitamin M metabolic process
Parent terms: is a folic acid-containing compound metabolic process; is a dicarboxylic acid metabolic process
Aspect: biological process
Evidence codes: IEA electronic annotation

Genes annotated directly (1):
- mthfd1.L (methylenetetrahydrofolate dehydrogenase (NADP+ dependent) 1, methenyltetrahydrofolate cyclohydrolase, formyltetrahydrofolate synthetase L homeolog): acts upstream of or within, IEA
